Disease: developmental and epileptic encephalopathy 90
Species: Mus musculus
Database: Alliance of Genome Resources disease annotations
Description: A developmental and epileptic encephalopathy characterized by onset of refractory seizures in the first days or months of life that has material basis in hemizygous or heterozygous mutation in the FGF13 gene on chromosome Xq26.
Identifier: DOID:0070381
Synonyms: DEE90
Parent terms: is a early infantile epileptic encephalopathy; is a X-linked monogenic disease; is a developmental and epileptic encephalopathy
Evidence codes: IEA electronic annotation

Associated genes (1):
- Fgf13 (fibroblast growth factor 13): implicated via orthology, IEA based on FGF13 (Hsa)
